ZNF654 human tf ARCHS4 coexpression
Homo sapiens, Enrichr library ARCHS4 TFs Coexp

Set type: genes whose expression correlates most with the named gene across public RNA-seq samples
Resource: http://amp.pharm.mssm.edu/archs4

Genes (299):
NUP210P3, SLC25A36, ATAD2B, PTPN12, SEPTIN7, LATS1, COPB2, SLC9B2, FCF1P7, BLZF1, DCAF4L2, PIWIL2, PPP2R1B, RP11-492I2.1, BZW1, GTF2A1L, KLHL9, ZNF189, APC, SMG1P5, SPO11, TIGD1, RNGTT, EXOC5, DAZL,
OSBPL8, ATP6V0E1P1, ZC3H12B, RELCH, CBLB, BRWD1, TAOK1, STOX1, ZNF18, THNSL1, DCTN4, EMSY, ZBED6, ZNF267, PLPPR1, ZNF449, TASOR, TTLL2, C2orf69, RNF34, SMC3, VPS13C, BCL10, RP11-777F6.3, TMEM87A,
PIAS1, TCAIM, POLR3DP1, PKN2, ZNF425, TMEM167A, SCAF8, IFNG, TMX2-CTNND1, RXYLT1, ARB2A, NIPBL, CTAGE3P, PLRG1, DCC, VPS36, NLRP9, RESF1, UBE2Q2, RAPGEF6, CPLANE1, ZNF253, MKLN1, POLR2B, TRIM23,
HERC5, BTBD7, WAPL, TRAPPC8, RSPRY1, SPX, RP11-453N18.1, TMEM170A, TSC22D2, KDM3A, CRB1, STARD3NL, USP47, SCAF11, MTND6P18, GLI3, CHD7, PTBP2, DYNAP, ANHX, LNPEP, HUS1, SPATA6L, RP11-611O2.3, UBE3A,
MAEL, SETDB2, DNAJB9, AC098826.5, MARCKS, FKBP6, XRN1, SOCS4, BAG5, CAPRIN2, PDK1, DDX43, ZNF407, RP11-15H20.8, NDUFA8P1, UBE2D3, SDHCP4, CREM, AKAP9, CCDC117, BBS7, ZNF146, SPATA22, SLAIN2, RP11-428G5.7,
AC243687.1, MORC3, TET3, ZNF286B, GPATCH2L, SLC25A31, SDCBP, MRPL44, USP3, FBXL12, GAPVD1, LCORL, UGGT2, SETX, SOX6, PIKFYVE, TRAPPC13, ISCA2P1, WRN, ANKRD50, ZC3H12C, C5orf47, N4BP2, CCDC149, CGGBP1,
ZNF451, CEP44, METTL14, ARHGAP42, AC018641.7, RNF2, RBM7, GAS2L3, TRIQK, TBL1XR1, GPBP1, DTNA, HNRNPA1P72, FNTA, ANKRD12, METTL4, PUS3, PIK3CA, LRRC49, STK31, RP3-454G6.2, KLHL7, ADAM10, ARF6, PCDHGB9P,
RND3, ELOVL6, ZNF12, USP1, TMEM114, SOS2, RP11-342F17.1, CAND1, ZNF140, ZNF43, SPIN3, TNFSF8, UBR1, POM121L1P, PHF3, AP000866.1, PAIP1, RP11-486G15.1, EPM2AIP1, CCDC171, TSTD2, FBXO11, CASD1, SFMBT1, OTUD3,
SP3, AC073410.1, GEN1, HSPA13, RP11-213G2.5, TRMT13, RP11-712B9.6, CPEB4, PAPOLA, MTRR, CDK4P1, LRRTM4, ZNF658B, RP5-994D16.12, RP11-310H4.6, DSTYK, ING3, RAD51AP2, CEP57, ESCO1, AC002543.2, WSB1, RANP4, RAPGEF2, CEP350,
CLEC20A, VN1R81P, SMG1P2, TIA1, PPP4R2, FRYL, DCAF4L1, BCAP29, DCUN1D1, GTF2H2C_2, CNEP1R1, PELI1, MTND5P2, GOLT1B, ATG4C, RICTOR, GGNBP1, ZNF570, LTN1, ZNF234, VN1R87P, GNL3LP1, HSF2, SCAI, SYCP1,
GNA13, NIFKP6, RP11-406H23.5, HSDL1, SAMD8, SYNC, RP11-117N2.2, KCNV1, DDX5, VMA21, MAP3K1, JKAMP, ARL5B, TEX10, LRP12, KCTD20, ZBTB33, DTWD1, CDK17, ROBO2, BCLAF1, NAE1, MED13, RIF1, TRPC5,
RPS8P6, SETMAR, ZNF286A, USP45, VCPIP1, RP11-64D22.1, C9orf72, NPM1P41, NF1P7, ZNF667, INCA1, UHRF2, RP11-173A8.2, TMF1, CLK3P2, KRR1, ZC2HC1A, TENT2, ZNF37BP, ABCA1, HSPA4L, USP34, TEX12, BRAF
